Organism: Mus musculus
Source: Gene Ontology annotations
Aspect: biological process
Further genes annotated only to more specific terms: 6037
Evidence codes: IEA electronic annotation; IMP mutant phenotype; ISO sequence orthology; NAS non-traceable author statement

Genes annotated directly (3):
- Enpp5 (ectonucleotide pyrophosphatase/phosphodiesterase 5): involved in, ISO; IEA
- Mip (major intrinsic protein of lens fiber): involved in, NAS PMID:1840563
- Nf1 (neurofibromin 1): acts upstream of or within, IMP PMID:10442636

Genes annotated directly: involved in, IEA (54):
Pdgfb, Grm6, Gjc3, Tspan32, Fshb, Gjb6, Frem1, Gje1, Cacna1c, Ntrk3, Gjd2, Gja1, Jag1, Gjb3, Jag2, Slc8a1, Efna5, Ghrl, Dll1, Nos1, Gjc1, Efna2, Gja6, Gjd4, Grm8,
Gja5, Gjb4, Gja10, Gjb1, Gja3, Slc8a2, Gpr176, Frem2, Efna4, Adgrv1, Atp1a2, Itgb4, Gja8, Gjb5, Acvr2a, Gjc2, Dll4, Frem3, Gjd3, Acvr2b, Slc8a3, Ptchd1, Gjb2, Grm7, Rab11fip2,
Gja4, Cacna1d, Grm4, Fras1

GO term: cell communication
Any process that mediates interactions between a cell and its surroundings. Encompasses interactions such as signaling or attachment between one cell and another cell, between a cell and an extracellular matrix, or between a cell and any other aspect of its environment.
Identifier: GO:0007154
Parent terms: is a cellular process
Child terms with annotated genes: signal transduction (5746); cell-cell signaling (690); axon target recognition (4); cell communication by chemical coupling (3); cell communication by electrical coupling (12); transmission of nerve impulse (87); extracellular matrix-cell signaling (6); cell communication involved in cardiac conduction (34)
